Organism: Aspergillus nidulans FGSC A4
Source: Gene Ontology annotations
Aspect: molecular function
Evidence codes: IBA biological aspect of ancestor; IEA electronic annotation

Genes annotated directly (2):
- ANIA_02304 (putative UV excision repair protein (RadW)): enables, IBA; IEA
- ANIA_05451 (ubiquitin domain-containing protein DSK2): enables, IBA; IEA

Genes annotated directly: enables, IBA (6):
- ANIA_00329 (polyubiquitin-binding protein UFD1)
- cdc48 (AAA family ATPase CDC48)
- ANIA_07579 (proteasome regulatory particle base subunit RPN10)
- npl4 (nuclear protein localization protein 4)
- ANIA_00557 (F-box and WD domain protein)
- ANIA_10877 (putative ubiquitin fusion degradation protein (Ufd1))

Further genes annotated to more specific terms (1):
- ANIA_03003 (putative endosome-associated ubiquitin isopeptidase (AmsH))

GO term: polyubiquitin modification-dependent protein binding
Binding to a protein upon poly-ubiquitination of the target protein.
Identifier: GO:0031593
Parent terms: is a modification-dependent protein binding
Child terms with annotated genes: K48-linked polyubiquitin modification-dependent protein binding (2); K63-linked polyubiquitin modification-dependent protein binding (1)
